Organism: Homo sapiens
Source: miEAA, NPInter mature

microRNAs (6):
hsa-miR-18b-3p hsa-miR-576-3p hsa-miR-4307 hsa-miR-18a-3p hsa-miR-1227-3p hsa-miR-331-3p

microRNA set: NEURL
